positive regulation of T-helper 17 type immune response (GO:2000318)
Mus musculus, miEAA, GO Annotations mature

microRNAs (1):
- mmu-miR-21a-5p
